locomotor rhythm (GO:0045475)
Drosophila melanogaster, FlyEnrichr library GO Biological Process GeneRIF Predicted zscore

Set type: genes predicted for the term from their co-expression with genes already linked to it

Genes (25):
- AGO1 (Argonaute-1)
- Apc (APC-like)
- babo (baboon)
- DIP2 (DISCO Interacting Protein 2)
- disp (dispatched)
- EcR (Ecdysone receptor)
- Fak (Focal adhesion kinase)
- fs(1)h (female sterile (1) homeotic)
- g (garnet)
- Gprk2 (G protein-coupled receptor kinase 2)
- Hcs (Holocarboxylase synthetase)
- kuz (kuzbanian)
- Lar (Leukocyte-antigen-related-like)
- Lrrk (Leucine-rich repeat kinase)
- Mkp3 (Mitogen-activated protein kinase phosphatase 3)
- psq (pipsqueak)
- pum (pumilio)
- RhoGAPp190 (Rho GTPase activating protein p190)
- S6kII (Ribosomal protein S6 kinase II)
- Sos (Son of sevenless)
- spen (split ends)
- Tlk (Tousled-like kinase)
- trio (trio)
- wdb (widerborst)
- wge (winged eye)
